Set: EW8
Species: Homo sapiens
Database: Harmonizome dataset DepMap CRISPR Gene Dependency
Description: cell line derived from bone (Cancer Cell Line Encyclopedia)
Link: https://depmap.org/portal/cell_line/ACH-000499
Set type: cell line
Association: gene-cell line associations by sensitivity of cell line to gene knockdown
Measurement: relative cell proliferation

Genes (725):
NEK4, KRTAP22-2, TIMM17B, ETV2, EFCAB6, TMEM100, ZNF792, KCNK6, LDOC1, NCKAP5, SNX12, ZNF793, SLC22A13, COX7B2, PEPD, SLC6A11, ADAMTSL1, DUOXA2, CPA2, GASK1B, ZNF629, ETV6, TRIM5, CDH11, FXYD1,
OAS3, CAPNS1, KLHL33, SIRT2, KHDRBS2, AQP8, PLEKHF2, MAT1A, SERPINE2, MAP4K1, TPPP2, LATS1, PRR4, ASPHD2, SLC13A4, GMFG, TMEM255A, TASOR, GOLM1, STPG2, SLC9A7, CD70, IFI44, TSGA13, SCARF2,
SSX2IP, MAGI1, CD82, ANKK1, DNAJC5G, PAK5, SCN9A, CHST1, ST6GALNAC5, PRDM12, PHLPP2, ACTRT1, SPMIP9, P2RX3, ANXA11, ZNF536, CDH9, PDHA2, GMPR2, ASTE1, SH2B1, SHB, BCL11B, NUTM2F, TSSK1B,
MARVELD2, TMEM215, IGFLR1, POLB, ADA2, RYR1, N4BP2L2, TMPRSS11A, TMEM106B, NR0B2, TMEM50A, HMGCS2, RNASE13, DLX5, PHKB, PCDHGC5, MROH2B, PTTG2, ARHGAP21, PKHD1, ERICH6, DDC, TSNAX, ANO6, DNHD1,
SLC6A2, CEP104, HCN1, NBEA, JAK3, ST8SIA2, CILP2, ACOT11, FST, TH, ENC1, DAW1, DEFB127, ZMYND19, TRIM8, ZNF599, TMEM200A, ZXDC, ANKRD6, RORB, CLK3, HDAC9, MEOX2, MGST2, FLI1,
IGF1, HACE1, ZNF710, CRISP3, TMEM26, ANKRD28, RGS8, ZNF569, PFN2, CSRP3, LOXL3, B9D2, ZFYVE28, FEZF1, PDP2, TIMP3, ZSWIM6, ST6GALNAC6, CHD9, MT3, KRT27, RGMA, SWSAP1, PTH2, HFE,
OR6C70, SPATA31G1, SYNGR2, UBE2E3, KCTD15, AZU1, FRK, AARSD1, TEX12, MIER3, STAG1, LRFN1, BBS12, GPR155, DSG1, CFAP206, MPV17, LIPM, PLEKHB2, TRPM4, NCSTN, DCTPP1, CFAP410, TMT1B, KLK1,
BORCS8, ADAMTS13, ACY3, TGFB1I1, RAPGEF2, CARNS1, ATP1A3, PRSS35, MCEE, B3GALT1, ITPR3, SDK1, LIPG, TMEM214, NOD2, TMEM59, SOX2, TAS2R16, SCAI, CFAP91, PRODH2, SLC6A20, UBE2L6, LBH, ABHD16A,
SLURP2, NTN4, SLC2A14, C3orf22, C9orf40, CEP76, COX7A2L, TTLL4, PCGF6, PPP1R3F, ZNF644, ARHGEF2, TACSTD2, MSH5, REX1BD, KRTAP1-4, SLC25A39, IL4I1, PLAAT5, CARMIL2, OR9G1, ANKRA2, UNC45B, RASL11B, POU6F2,
ASB14, RNASEH2B, DBI, FBXO17, LGALS4, PPBP, TOP6BL, FAM162A, TSLP, GJA4, SUSD1, JAG1, SLC39A13, MDK, RERGL, ASIC1, TTC8, ZFP36, HLA-A, DRC11, ZNF334, TEX38, PLEKHF1, METTL2B, CSTF2,
PRKCH, CD99L2, LNPEP, MYOF, KCNC3, ATF7IP, SMOC1, QNG1, TRAF4, SACK1G, OR52W1, SLC28A1, RRAD, STX2, LRRC55, DAPK2, HTR1F, FIGLA, CALML4, BCL7C, GRN, PLP2, BLVRA, FAM111B, YBX3,
TNFSF14, TPH2, CA11, DUS2, PTPN6, TTC21B, RIN1, TSLIG3C, TLCD3B, DNAJB5, ARF3, CBX6, BOLL, CSNK1A1L, GBP2, KLF14, NOL4, DNAAF5, MTO1, UNC5D, NGLY1, NUDCD2, GDPD2, IRAK2, FOXO4,
WDR72, TUBB1, PLEKHJ1, MIGA1, FAN1, DUSP12, HSD11B2, RAD54L2, ACCS, ZNF568, CYP4X1, FIMP1, APOBEC3H, DUS1L, NEUROG3, IGFALS, RPE65, TRIM32, SCGB1D1, GPR85, SNAP25, OLFML1, EPN3, SLC48A1, RP1,
FNBP1L, GPR88, HARBI1, PORCN, PRKAG2, IL15RA, LYPD6, PHC2, STOML2, TRIP10, PGM2, OR8H2, ADTRP, ZNF280A, PARP14, OLFML3, ENPP1, ATG4D, ADCY3, TC2N, CFAP276, UACA, ASAP3, TSPYL4, PRMT2IP,
ZP2, SIGLEC1, IGSF6, OR4F6, DBF4B, IL18, DMRTC2, G6PC2, UPK3A, PCDHB15, TSNAXIP1, C5orf15, APLP1, DKK3, ZNF425, FAM124B, PGRMC2, WDR6, NWD1, KDM4B, TERF2IP, GNG2, UBXN4, ADRA2B, ZNF32,
NAP1L3, CEP170, SCTR, LRP3, KLC3, FAH, LUM, PUM1, CIART, ODAD1, PCED1A, MPDZ, ICAM5, INSYN1, SCO1, CFAP100, PCDHB1, FAM81B, GALNT16, RPUSD3, HERC3, FGD2, PGLS, SLC16A6, DIP2B,
SLC13A1, COL3A1, ANO8, EPC2, RSAD2, CFAP119, KCNV1, MSR1, CRX, MTTP, GLT6D1, SPRY1, PARN, SIRPB2, CCL28, SCGB1D4, RABEP2, C1orf210, LRRC34, SLAMF9, TBC1D8, HOXC4, TDO2, PLEKHA4, ZMYM2,
PEX11B, PROX2, RHOC, OR7G3, ENOX1, GPRC6A, PEX11G, PDZD11, MUCL1, AIM2, DHRS7C, CEBPG, PAGE2, PDZK1, SRPX2, RNF220, KIF22, SMAD3, TMEM176A, OR8J1, SMTNL2, GLI2, NPHS1, NRN1L, OR4C11,
DDX19B, TMED1, NPAS3, GRIK3, CETN3, AMPD3, ALX4, RPGRIP1, GNAI3, COQ6, LYPD4, EID2B, SPAG17, NIPAL2, ARPP19, WIPI2, ARSJ, DPP9, LUZP1, GAS2, OR5P2, TLE6, KCTD13, PAX1, SPRR4,
NDRG1, SNX5, KIFAP3, SLC25A33, SYN1, ARF5, GOLGA4, COXFA4L2, ZNF77, CYP26A1, SRPX, KRTAP1-1, COQ9, DIPK1A, COMMD9, SCN5A, ARL13B, OPN5, PNPO, ANAPC7, H2AC25, KBTBD3, IRX3, UNC5A, RGS1,
ANKRD13A, WNT10B, LIMS2, HK1, LTF, NUDT12, EHD3, CPNE5, SIGLEC6, CLPB, ST3GAL5, DLL3, TTLL12, CLK2, SLC25A30, PSPH, MCHR1, MAJIN, MKNK1, UGT2B11, FOXP2, FTO, TAF7L, NIBAN3, LIN7C,
CYP11B2, ALLC, LGI3, CCDC90B, PCDHA12, NAT2, EPB42, SHC4, AOC3, MS4A6A, CALCRL, KRTAP8-1, OR10A7, WNT3A, C12orf75, H3C4, DENND2A, SH3BGRL3, HAS1, OR6C76, TMED5, LARP4, ADGRB3, ITGAL, ERICH4,
SEZ6L2, ARL4D, FBXL19, POU6F1, NKX3-2, PANX3, CCN6, CHMP4A, RHAG, SLCO1B1, CDH12, SUGP2, MECR, RIDA, OR6S1, RNASEH1, LRRK2, WNK3, STAMBPL1, TMPRSS12, OR5M11, NOVA1, CARS2, SLC12A3, H3C1,
PLXND1, CRY1, H2BC10, TOMM70, ZBTB33, OR6C6, FSCB, HOXB5, COL13A1, FBN3, GPR84, MSRB1, RWDD3, CNRIP1, TNNT1, ZFHX4, OR5F1, TMEM158, CDC42EP5, POLG, OR2T6, WFDC3, KCNC2, SGO2, HOXC10,
EML1, IRS2, DEUP1, SLC4A5, RAB11A, CXCR4, GLRX3, KRTAP4-4, KLC4, OR2C1, LYZ, SFN, AKAP10, OR52M1, SPTA1, DPH6, KCTD20, ME1, SGPP2, ZZEF1, HOXB8, CCDC120, COBLL1, ACADS, NOAZFP,
PLD1, HNF1A, CARD8, ZNF45, ADGRB2, FCN3, RANBP9, BSN, LMNA, TUBA3C, SHBG, COBL, NIPBL, UTS2R, PARP2, ZSCAN23, NCR3LG1, ALOX5AP, SCIMP, AGXT2, RASGRP1, ARL5C, PDZD8, SLC26A6, PEX16,
ARHGAP31, MYG1, CDK5RAP2, S100A14, LRMDA, POLQ, DNAAF4, IRX6, FAM13B, MTFMT, HSPA14, GNAQ, GPD1, PHF3, APH1A, INSC, LIN28B, ARSK, WDTC1, APOBEC3B, IGFBP2, UBXN10, MTHFSD, ATP4A, CCDC184,
TSPAN5, TRAM1L1, CDX4, IBA57, IFT43, GGCX, ABCC9, SUCLG1, FGFR1OP2, BCAP29, H2AC11, CSH2, IP6K1, PCED1B, PCDHA11, RDH10, SULT6B1, HSP90AB1, UQCC1, ZNF486, LGI1, ACSL3, NOA1, CLIC5, RSPO3,
TOMM40L, PHKG2, NAGLU, TNFRSF12A, PRRT2, TMEM253, SLC25A26, UNC80, CEMP1, CEP55, SGK1, PITRM1, DGKZ, RNF181, FANCF, WSCD1, CHRD, SPIC, PCDH8, SOWAHC, ASH2L, PTH1R, KIRREL1, CATIP, KRTAP3-3
